# CMG complex assembly

Organism: Rattus norvegicus
Source: Gene Ontology annotations
Aspect: biological process
Evidence codes: ISO sequence orthology

The aggregation, arrangement and bonding together of a set of components to form the CMG complex, a protein complex that contains the GINS complex, Cdc45p, and the heterohexameric MCM complex, and that is involved in unwinding DNA during replication. The process begins when additional proteins (e.g. Cdc45 and Sld3) join the loaded, inactive double MCM hexamer at replication origins, and ends when Mcm10 triggers the separation of the Mcm2-7 double hexamers, forming two active CMG complexes.

Genes annotated directly (1):
- Donson (DNA replication fork stabilization factor DONSON): acts upstream of or within, ISO

Identifier: GO:0140529
Parent terms: is a DNA replication preinitiation complex assembly; part of nuclear cell cycle DNA replication initiation
